Kinase: DYRK3 (dual specificity tyrosine phosphorylation regulated kinase 3)
Species: Homo sapiens
Database: KEA3, PhosphoSitePlus 2021 library
Content: substrates from PhosphoSitePlus

Substrates (3):
- AKT1S1 (AKT1 substrate 1)
- H3-3A (H3.3 histone A)
- NCOA3 (nuclear receptor coactivator 3)
